# abnormal blood vessel elastic tissue morphology

Organism: Mus musculus
Source: Mouse Genome Informatics, Mammalian Phenotype annotations of single-gene genotypes

any structural anomaly of the elastic tissue layer that lines a blood vessel layer

Genes whose perturbation gives this phenotype (6):
- Timp3 (tissue inhibitor of metalloproteinase 3): Timp3<tm1Osya>/Timp3<tm1Osya> PMID:23524300
- Slc2a10 (solute carrier family 2 (facilitated glucose transporter), member 10): Slc2a10<G128E>/Slc2a10<G128E> PMID:19028722
- Ctsa (cathepsin A): Ctsa<tm1.1Avps>/Ctsa<tm1.1Avps> PMID:18391110
- Fbln5 (fibulin 5): Fbln5<tm1Eno>/Fbln5<tm1Eno> PMID:15710889
- Lox (lysyl oxidase): Lox<tm1Ikh>/Lox<tm1Ikh> PMID:12473682
- Eln (elastin): Eln<tm1Dyl>/Eln<+> PMID:9819363; Eln<tm1Dyl>/Eln<+> PMID:15710889

Further genes annotated to more specific terms (19):
Acadm Acta2 Arhgap18 Atp7a Col1a1 Col3a1 Csf2 Des Efemp2 Emilin1 Fbn1 Gulo Idua Ltbp4 Mgp Mus81 Poldip2 Tgfbr1 Tgfbr2

Identifier: MP:0006083
Synonyms: abnormal elastic laminae morphology; abnormal vascular elastic tissue morphology
Parent terms: is a abnormal blood vessel morphology
Child terms with annotated genes: abnormal aorta elastic tissue morphology (23)
